polycystic liver disease
Drosophila melanogaster, Alliance of Genome Resources disease annotations

A liver disease that is characterized by the presence of multiple cysts located in the liver.

Identifier: DOID:0050770
Synonyms: congenital cystic disease of liver; congenital cystic liver disease; congenital hepatic cyst; fibrocystic liver disease
Parent terms: is a autosomal dominant disease; is a liver disease; is a Cysts
Child terms with annotated genes: polycystic liver disease 2 (1); polycystic liver disease 3 (1); polycystic liver disease 4 (1); polycystic liver disease 1 (3)
Evidence codes: IEA electronic annotation

Associated genes (3):
- GCS2alpha (Glucosidase 2 alpha subunit): implicated via orthology, IEA based on GANAB (Hsa)
- GCS2beta (Glucosidase 2 beta subunit): implicated via orthology, IEA based on Prkcsh (Mmu), prkcsh (Dre)
- Sec63 (Secretory 63): implicated via orthology, IEA based on sec63 (Dre)

Further genes annotated to more specific terms (3):
arr HDAC6 xit
